Organism: Homo sapiens
Source: CellMarker 2.0
Tissue: Undefined
Condition: Head and neck squamous cell carcinoma

Marker genes (3):
- CD19 (CD19 molecule): experiment (PMID 33208941)
- IgD: experiment (PMID 33208941)
- MS4A1 (membrane spanning 4-domains A1): reported as CD20; experiment (PMID 33208941)

Cell type: Naive B cell, Undefined, Head and neck squamous cell carcinoma
Cell Ontology: CL:0000788
Papers: Defining HPV-specific B cell responses in patients with head and neck cancer. Nature 2020 (PMID 33208941)
